GO term: negative regulation of T-helper 1 type immune response
Species: Canis lupus familiaris
Database: Gene Ontology annotations
Description: Any process that stops, prevents, or reduces the frequency, rate, or extent of a T-helper 1 type immune response.
Identifier: GO:0002826
Synonyms: down regulation of T-helper 1 type immune response; down-regulation of T-helper 1 type immune response; downregulation of T-helper 1 type immune response
Parent terms: is a negative regulation of adaptive immune response based on somatic recombination of immune receptors built from immunoglobulin superfamily domains; is a regulation of T-helper 1 type immune response
Regulates: negatively regulates T-helper 1 type immune response
Child terms with annotated genes: negative regulation of T-helper 1 cell differentiation (1)
Aspect: biological process
Evidence codes: IEA electronic annotation

Genes annotated directly (1):
- HAVCR2 (hepatitis A virus cellular receptor 2): involved in, IEA

Further genes annotated to more specific terms (1):
ASCL2
